# common cold

Organism: Mus musculus
Source: Alliance of Genome Resources disease annotations
Evidence codes: IEA electronic annotation

An upper respiratory tract disease which involves inflammation of the mucous membranes of the nose, throat, eyes, and eustachian tubes with watery then purulent discharge. This is an acute contagious disease caused by rhinoviruses, human parainfluenza viruses, human respiratory syncytial virus, influenza viruses, adenoviruses, enteroviruses, or metapneumovirus.

Associated genes (35):
- Alox5 (arachidonate 5-lipoxygenase): marker via orthology, IEA based on ALOX5 (Hsa)
- Alox5ap (arachidonate 5-lipoxygenase activating protein): marker via orthology, IEA based on ALOX5AP (Hsa)
- Cx3cl1 (C-X3-C motif chemokine ligand 1): implicated via orthology, IEA based on CX3CL1 (Hsa)
- Cxcl1 (C-X-C motif chemokine ligand 1): marker via orthology, IEA based on CXCL1 (Hsa)
- Cxcl10 (C-X-C motif chemokine ligand 10): marker via orthology, IEA based on CXCL10 (Hsa)
- Cxcl2 (C-X-C motif chemokine ligand 2): marker via orthology, IEA based on CXCL1 (Hsa)
- Cxcl3 (C-X-C motif chemokine ligand 3): marker via orthology, IEA based on CXCL1 (Hsa)
- Cxcl5 (C-X-C motif chemokine ligand 5): marker via orthology, IEA based on CXCL5 (Hsa)
- Defb3 (defensin beta 3): marker via orthology, IEA based on DEFB4A (Hsa)
- Defb4 (defensin beta 4): marker via orthology, IEA based on DEFB4A (Hsa)
- Defb5 (defensin beta 5): marker via orthology, IEA based on DEFB4A (Hsa)
- Defb6 (defensin beta 6): marker via orthology, IEA based on DEFB4A (Hsa)
- Defb7 (defensin beta 7): marker via orthology, IEA based on DEFB4A (Hsa)
- Defb8 (defensin beta 8): marker via orthology, IEA based on DEFB4A (Hsa)
- Ifna1 (interferon alpha 1): implicated via orthology, IEA based on IFNA2 (Hsa)
- Ifna11 (interferon alpha 11): implicated via orthology, IEA based on IFNA2 (Hsa)
- Ifna12 (interferon alpha 12): implicated via orthology, IEA based on IFNA2 (Hsa)
- Ifna13 (interferon alpha 13): implicated via orthology, IEA based on IFNA2 (Hsa)
- Ifna14 (interferon alpha 14): implicated via orthology, IEA based on IFNA2 (Hsa)
- Ifna15 (interferon alpha 15): implicated via orthology, IEA based on IFNA2 (Hsa)
- Ifna16 (interferon alpha 16): implicated via orthology, IEA based on IFNA2 (Hsa)
- Ifna2 (interferon alpha 2): implicated via orthology, IEA based on IFNA2 (Hsa)
- Ifna4 (interferon alpha 4): implicated via orthology, IEA based on IFNA2 (Hsa)
- Ifna5 (interferon alpha 5): implicated via orthology, IEA based on IFNA2 (Hsa)
- Ifna6 (interferon alpha 6): implicated via orthology, IEA based on IFNA2 (Hsa)
- Ifna7 (interferon alpha 7): implicated via orthology, IEA based on IFNA2 (Hsa)
- Ifna9 (interferon alpha 9): implicated via orthology, IEA based on IFNA2 (Hsa)
- Ifnab (interferon alpha B): implicated via orthology, IEA based on IFNA2 (Hsa)
- Il10 (interleukin 10): implicated via orthology, IEA based on IL10 (Hsa)
- Il1a (interleukin 1 alpha): marker via orthology, IEA based on IL1A (Hsa)
- Il1b (interleukin 1 beta): marker via orthology, IEA based on IL1B (Hsa)
- Il1rn (interleukin 1 receptor antagonist): implicated via orthology, IEA based on IL1RN (Hsa)
- Il33 (interleukin 33): marker via orthology, IEA based on IL33 (Hsa)
- Prdx5 (peroxiredoxin 5): marker via orthology, IEA based on PRDX5 (Hsa)
- Tslp (thymic stromal lymphopoietin): marker via orthology, IEA based on TSLP (Hsa)

Identifier: DOID:10459
Synonyms: acute coryza; acute nasopharyngitis; acute rhinitis; Acute viral rhinopharyngitis; Catarrh; Catarrhs
Parent terms: is a Enterovirus Infections; is a Respiratory Tract Infections; is a upper respiratory tract disease
